Axon guidance
Rattus norvegicus, miEAA, KEGG mature

microRNAs (25):
rno-miR-26b-5p rno-miR-125b-5p rno-miR-30e-5p rno-miR-384-5p rno-miR-30c-1-3p rno-miR-133a-5p rno-miR-499-5p rno-miR-99a-5p rno-miR-34a-5p rno-miR-30b-5p rno-miR-135a-5p rno-miR-145-5p rno-let-7a-5p rno-miR-335 rno-miR-30c-5p rno-miR-124-3p rno-miR-93-5p rno-miR-132-3p rno-miR-134-5p rno-miR-29b-3p rno-miR-494-3p rno-miR-290 rno-miR-29a-3p rno-miR-212-3p rno-miR-141-3p
